Organism: Homo sapiens
Source: Enrichr library Jensen TISSUES
Set type: genes or proteins expressed in a tissue or cell type
Resource: http://tissues.jensenlab.org/

Genes (16):
- ALPP (alkaline phosphatase, placental)
- AVPR2 (arginine vasopressin receptor 2)
- ENY2 (ENY2 transcription and export complex 2 subunit)
- GAP43 (growth associated protein 43)
- GCDH (glutaryl-CoA dehydrogenase)
- GUCY2D (guanylate cyclase 2D, retinal)
- NCALD (neurocalcin delta)
- OLFM2 (olfactomedin 2)
- OMP (olfactory marker protein)
- OR1A1 (olfactory receptor family 1 subfamily A member 1)
- OR1G1 (olfactory receptor family 1 subfamily G member 1)
- PITPNM1 (phosphatidylinositol transfer protein membrane associated 1)
- RAX2 (retina and anterior neural fold homeobox 2)
- SPG21 (SPG21 abhydrolase domain containing, maspardin)
- TMTC1 (transmembrane O-mannosyltransferase targeting cadherins 1)
- TULP4 (TUB like protein 4)

Gene set: Olfactory_organ
